GO term: response to fluid shear stress
Species: Danio rerio
Database: Gene Ontology annotations
Description: Any process that results in a change in state or activity of a cell or an organism (in terms of movement, secretion, enzyme production, gene expression, etc.) as a result of a fluid shear stress stimulus. Fluid shear stress is the force acting on an object in a system where the fluid is moving across a solid surface.
Identifier: GO:0034405
Parent terms: is a response to stress
Child terms with annotated genes: cellular response to fluid shear stress (3); response to oscillatory fluid shear stress (2)
Aspect: biological process
Evidence codes: IMP mutant phenotype

Genes annotated directly (1):
- acvrl1 (activin A receptor like type 1): acts upstream of or within, IMP PMID:21389051

Further genes annotated to more specific terms (3):
pkd2, trpv4, ubiad1
